# histone H3K36 trimethyltransferase activity

Organism: Schizosaccharomyces pombe
Source: Gene Ontology annotations
Aspect: molecular function
Evidence codes: EXP inferred from experiment; IDA direct assay; IEA electronic annotation

Catalysis of the reaction: L-lysyl36-[histone H3] + 3 S-adenosyl-L-methionine = 3 H+ + N6,N6,N6-trimethyl-L-lysyl36-[histone H3] + 3 S-adenosyl-L-homocysteine. This reaction is the successive addition of three methyl groups to the lysine residue at position 36 of histone H3, producing histone H3K36me3.

Genes annotated directly (1):
- set2 (histone lysine H3-K36 methyltransferase Set2): enables, EXP (has input hht1; part of transcription elongation-coupled chromatin remodeling) PMID:16087749; IDA (has input hht3; part of transcription elongation-coupled chromatin remodeling) PMID:16087749; IDA (has input hht2; part of transcription elongation-coupled chromatin remodeling) PMID:16087749; IEA

Identifier: GO:0140955
Synonyms: histone H3K36 mono/di/trimethylase activity; histone H3K36 trimethylase activity; histone lysine N-trimethyltransferase activity (H3-K36 specific)
Parent terms: is a histone H3K36 methyltransferase activity
